Organism: Homo sapiens
Source: Enrichr library Jensen TISSUES
Set type: genes or proteins expressed in a tissue or cell type
Resource: http://tissues.jensenlab.org/

Genes (10):
INS, INSM1, LEP, MAPK8IP2, PNLIP, PTPRN, SGO1, SLC13A2, SLC13A5, UTP4

Gene set: Parametrium
